Cell type: Mesenchymal cell, Pancreas, Pancreatic Cancer
Species: Homo sapiens
Database: CellMarker 2.0
Cell Ontology: CL:0008019
Papers: Vimentin-positive circulating tumor cells as a biomarker for diagnosis and treatment monitoring in patients with pancreatic cancer. Cancer letters 2019 (PMID 30905814)
Tissue: Pancreas
Condition: Pancreatic Cancer

Marker genes (2):
- N-cadherin: experiment (PMID 30905814)
- vimentin: experiment (PMID 30905814)
